Set: Hearing Loss, Sudden
Species: Homo sapiens
Database: Harmonizome dataset HuGE Navigator Gene-Phenotype Associations
Set type: phenotype
Association: gene-phenotype associations by automated GWAS curation
Measurement: genetic association by text-mining

Genes (31):
- GPX1 (glutathione peroxidase 1)
- PROCR (protein C receptor)
- ITGB3 (integrin subunit beta 3)
- GSTM1 (glutathione S-transferase mu 1)
- IL4R (interleukin 4 receptor)
- PON2 (paraoxonase 2)
- CYP1A1 (cytochrome P450 family 1 subfamily A member 1)
- IL1A (interleukin 1 alpha)
- F5 (coagulation factor V)
- CFH (complement factor H)
- PON1 (paraoxonase 1)
- HSPA1A (heat shock protein family A (Hsp70) member 1A)
- MTR (5-methyltetrahydrofolate-homocysteine methyltransferase)
- F2 (coagulation factor II, thrombin)
- PLAT (plasminogen activator, tissue type)
- SERPINE1 (serpin family E member 1)
- MMP1 (matrix metallopeptidase 1)
- SELE (selectin E)
- CCL2 (C-C motif chemokine ligand 2)
- GJB2 (gap junction protein beta 2)
- MTHFR (methylenetetrahydrofolate reductase)
- HLA-DQB1 (major histocompatibility complex, class II, DQ beta 1)
- ITGA2 (integrin subunit alpha 2)
- ITGA3 (integrin subunit alpha 3)
- IL1B (interleukin 1 beta)
- ITGA1 (integrin subunit alpha 1)
- GSTT1 (glutathione S-transferase theta 1)
- HLA-DRB1 (major histocompatibility complex, class II, DR beta 1)
- SOD2 (superoxide dismutase 2)
- PRKCH (protein kinase C eta)
- IL6 (interleukin 6)
